GO term: vacuolar proton-transporting V-type ATPase complex assembly
Species: Xenopus laevis
Database: Gene Ontology annotations
Description: The aggregation, arrangement and bonding together of a vacuolar proton-transporting V-type ATPase complex, proton-transporting two-sector ATPase complex that couples ATP hydrolysis to the transport of protons across the vacuolar membrane.
Identifier: GO:0070072
Parent terms: is a proton-transporting V-type ATPase complex assembly
Aspect: biological process
Evidence codes: IEA electronic annotation

Genes annotated directly (2):
- vma12.L (vacuolar ATPase assembly factor VMA12 L homeolog): acts upstream of or within, IEA
- vma21.L (VMA21, vacuolar ATPase assembly factor L homeolog): acts upstream of or within, IEA
